Organism: Mus musculus
Source: miEAA, GO Annotations indirect mature

microRNAs (78):
- mmu-miR-1195
- mmu-miR-124-3p
- mmu-miR-125b-2-3p
- mmu-miR-125b-5p
- mmu-miR-133a-3p
- mmu-miR-136-5p
- mmu-miR-139-5p
- mmu-miR-140-5p
- mmu-miR-149-5p
- mmu-miR-150-5p
- mmu-miR-155-5p
- mmu-miR-15a-5p
- mmu-miR-181a-5p
- mmu-miR-181b-5p
- mmu-miR-181c-5p
- mmu-miR-181d-5p
- mmu-miR-1953
- mmu-miR-1983
- mmu-miR-210-5p
- mmu-miR-221-3p
- mmu-miR-223-3p
- mmu-miR-224-5p
- mmu-miR-23a-3p
- mmu-miR-23a-5p
- mmu-miR-24-3p
- mmu-miR-26a-5p
- mmu-miR-27a-3p
- mmu-miR-297b-3p
- mmu-miR-29b-3p
- mmu-miR-301b-3p
- mmu-miR-3065-5p
- mmu-miR-3072-3p
- mmu-miR-3082-5p
- mmu-miR-3086-3p
- mmu-miR-3089-5p
- mmu-miR-30e-5p
- mmu-miR-3100-5p
- mmu-miR-3110-5p
- mmu-miR-324-3p
- mmu-miR-329-3p
- mmu-miR-340-5p
- mmu-miR-343
- mmu-miR-3473d
- mmu-miR-34b-5p
- mmu-miR-362-3p
- mmu-miR-362-5p
- mmu-miR-384-3p
- mmu-miR-3971
- mmu-miR-412-3p
- mmu-miR-425-5p
- mmu-miR-450b-3p
- mmu-miR-466a-3p
- mmu-miR-466d-3p
- mmu-miR-466e-3p
- mmu-miR-466l-3p
- mmu-miR-466m-3p
- mmu-miR-466n-3p
- mmu-miR-466o-3p
- mmu-miR-467a-5p
- mmu-miR-467g
- mmu-miR-503-5p
- mmu-miR-5125
- mmu-miR-5127
- mmu-miR-5135
- mmu-miR-541-5p
- mmu-miR-582-5p
- mmu-miR-665-3p
- mmu-miR-669f-3p
- mmu-miR-669m-3p
- mmu-miR-674-5p
- mmu-miR-706
- mmu-miR-712-5p
- mmu-miR-713
- mmu-miR-741-3p
- mmu-miR-743a-3p
- mmu-miR-743b-3p
- mmu-miR-7b-5p
- mmu-miR-876-3p

microRNA set: intrinsic apoptotic signaling pathway (GO:0097193)
